GO term: origin recognition complex
Species: Xenopus laevis
Database: Gene Ontology annotations
Description: A multisubunit complex that is located at the replication origins of a chromosome.
Identifier: GO:0000808
Synonyms: ORC; origin of replication recognition complex
Parent terms: is a protein-containing complex; part of chromosome
Child terms with annotated genes: nuclear origin of replication recognition complex (5)
Aspect: cellular component
Evidence codes: IEA electronic annotation

Genes annotated directly (3):
- orc2.S (origin recognition complex subunit 2 S homeolog): part of, IEA
- orc4.L (origin recognition complex subunit 4 L homeolog): part of, IEA
- orc5.L (origin recognition complex subunit 5 L homeolog): part of, IEA

Further genes annotated to more specific terms (3):
orc3.S, orc6.L, lrwd1.L
